GO term: monocarboxylic acid transport
Species: Gallus gallus
Database: Gene Ontology annotations
Description: The directed movement of monocarboxylic acids into, out of or within a cell, or between cells, by means of some agent such as a transporter or pore.
Identifier: GO:0015718
Parent terms: is a carboxylic acid transport
Child terms with annotated genes: acetate transport (1); pyruvate transport (5); bile acid and bile salt transport (10); lactate transport (5); uronic acid transmembrane transport (1); biotin transport (3); creatine transmembrane transport (2); pantothenate transmembrane transport (1); fatty acid transport (53); bile acid secretion (3); nicotinate transport (1)
Aspect: biological process
Evidence codes: IEA electronic annotation

Genes annotated directly: involved in, IEA (15):
- A0A8V0Y7P1
- A0A8V0ZSH6
- LOC101750948 (monocarboxylate transporter 2-like)
- LOC416086 (monocarboxylate transporter 2-like)
- SLC16A13 (solute carrier family 16 member 13)
- SLC16A14 (solute carrier family 16 member 14)
- SLC16A3 (solute carrier family 16 member 3)
- SLC16A4 (solute carrier family 16 member 4)
- SLC16A5 (solute carrier family 16 member 5)
- SLC16A7 (solute carrier family 16 member 7)
- SLC16A8 (solute carrier family 16 member 8)
- SLC16A9 (solute carrier family 16 member 9)
- SLC6A11 (solute carrier family 6 member 11)
- SLC6A12 (solute carrier family 6 member 12)
- SLC6A13 (solute carrier family 6 member 13)

Further genes annotated to more specific terms (72):
PLA2G2A, LBFABP, PLA2G2E, ABCB1, SLC5A12, ABCB11, EXFABP, A0A8V1A6N8, FABP3, PLA2G12A, SLCO1B1, PLA2G10L, CRABP1, SLC27A1, ATP8B1, FABP4, NMUR2, RBP2, SLC2A1, SLC17A5, SLC5A8, MPC1L, FABP2, SLC27A2, SLCO2B1,
CPT2, PROCA1, MPC2, SLCO3A1, SLC10A4, PLA2G10, A0A8V0ZHX9, FABP, SLC5A6, SLC51A, NOS2, SLC9A3R1, MFSD2A, LYPLA1, FABP9, PLA2G4A, SLC25A17, SLC22A7, SLCO1A2, SLCO1C1, PLA2G12B, CD36, SLC25A20, GOT2, OC90,
ABCD4, SLCO2A1, FABP7, PLA2G5, FABP1, RBP1, DRD2, A0A8V0ZLT6, DRD4, RPS6KB1, SLCO1B3, AVR2, ACSL1, SLC16A12, ABCD3, SLCO4A1, SLC10A2, A0A8V1A3P1, FABP5, ABCD2, SLC10A1, SLC27A6
